ectopic germ cell programmed cell death (GO:0035234)
Rattus norvegicus, miEAA, GO Annotations indirect mature

microRNAs (4):
rno-miR-1-3p, rno-miR-98-5p, rno-miR-203a-3p, rno-miR-193b-3p
